Phenotype: Fibroadenoma of the breast
Species: Homo sapiens
Database: Human Phenotype Ontology gene annotations
Description: A benign biphasic tumor of the breast with epithelial and stromal components.
Identifier: HP:0010619
Synonyms: Breast fibroadenoma; Breast fibroadenomas; Breast fibroadenosis; Fibroadenosis - breast; Fibroadenosis of breast
Parent terms: is a Fibroma; is a Neoplasm of the breast

Genes with this phenotype in their diseases (8):
- APC (APC regulator of Wnt signaling pathway): familial adenomatous polyposis 1 (OMIM:175100, occasional)
- CASP10 (caspase 10): Autoimmune lymphoproliferative syndrome (ORPHA:3261, very rare)
- FAS (Fas cell surface death receptor): Autoimmune lymphoproliferative syndrome (ORPHA:3261, very rare)
- FASLG (Fas ligand): Autoimmune lymphoproliferative syndrome (ORPHA:3261, very rare)
- PDE11A (phosphodiesterase 11A): Carney complex (ORPHA:1359, occasional)
- PRKAR1A (protein kinase cAMP-dependent type I regulatory subunit alpha): Carney complex (ORPHA:1359, occasional)
- PRLR (prolactin receptor): Multiple Fibroadenomas of the Breast (OMIM:615554)
- PTEN (phosphatase and tensin homolog): Cowden syndrome 1 (OMIM:158350); Lhermitte-Duclos disease (ORPHA:65285, frequent)
